Organism: Sus scrofa
Source: Gene Ontology annotations
Aspect: biological process
Evidence codes: IBA biological aspect of ancestor; IEA electronic annotation; ISS sequence or structural similarity

Genes annotated directly (7):
- DHFR (dihydrofolate reductase): involved in, IEA; ISS
- MTHFD1L (methylenetetrahydrofolate dehydrogenase (NADP+ dependent) 1 like): involved in, IEA
- MTHFD2 (methylenetetrahydrofolate dehydrogenase (NADP+ dependent) 2, methenyltetrahydrofolate cyclohydrolase): involved in, IEA
- MTHFS (methenyltetrahydrofolate synthetase): involved in, IEA
- MTR (5-methyltetrahydrofolate-homocysteine methyltransferase): involved in, IBA
- SHMT1 (serine hydroxymethyltransferase 1): involved in, IBA; IEA
- SHMT2 (serine hydroxymethyltransferase 2): involved in, IBA; IEA

Further genes annotated to more specific terms (8):
ALDH1L1, ALDH1L2, GCH1, MTHFD1, MTHFD2L, MTHFR, SLC46A1, TYMS

GO term: tetrahydrofolate metabolic process
The chemical reactions and pathways involving tetrahydrofolate, 5,6,7,8-tetrahydrofolic acid, a folate derivative bearing additional hydrogens on the pterin group.
Identifier: GO:0046653
Synonyms: tetrahydrofolate metabolism
Parent terms: is a folic acid-containing compound metabolic process
Child terms with annotated genes: 10-formyltetrahydrofolate metabolic process (4); tetrahydrofolate biosynthetic process (13)
